GPRASP2 (Homo sapiens): relations recorded in curated interaction databases

GPRASP2 interacts with ABAT (BIND) [PMID 15383276]; ACBD5 (BioGRID) [PMID 34079125]; ADPRH (BIND) [PMID 15383276]; ADRB1 (BIND/IntAct/BioGRID/HPRD) [PMID 15086532]; ADSS2 (BIND) [PMID 15383276]; AGO1 (BioGRID) [PMID 24778252]; AGO2 (BioGRID) [PMID 24778252]; ALAS2 (BIND) [PMID 15383276]; ALMS1 (BioGRID) [PMID 24778252]; ALPL (BIND) [PMID 15383276]; AMBRA1 (BioGRID) [PMID 30166453]; AP1G1 (BioGRID) [PMID 24778252]; AP1M1 (BioGRID) [PMID 24778252]; ARHGEF6 (IntAct/BioGRID) [PMID 21900206]; ASPM (BioGRID) [PMID 24778252]; B2M (IntAct) [PMID 28169297]; BARD1 (BIND/IntAct/BioGRID) [PMID 15383276]; BRD7 (BioGRID) [PMID 30940648]; BTRC (IntAct/BioGRID) [PMID 19615732]; C2CD4B (BioGRID) [PMID 33961781]; CALCR (BIND/IntAct/BioGRID/HPRD) [PMID 15086532]; CAVIN3 (IntAct/BioGRID) [PMID 32296183]; CBX8 (IntAct/BioGRID) [PMID 25416956, 32296183]; CCDC146 (IntAct/BioGRID) [PMID 32296183]; CCDC59 (BioGRID) [PMID 24778252].
GPRASP2 interacts with CCDC8 (BioGRID) [PMID 24778252]; CDC73 (BioGRID) [PMID 24778252]; CEP126 (IntAct/HPRD) [PMID 15383276]; CFAP184 (BioGRID) [PMID 33961781]; CFAP206 (IntAct/BioGRID) [PMID 21516116, 25416956, 32296183]; CFTR (IntAct) [PMID 36012204]; CHCHD3 (BioGRID) [PMID 24778252]; CHRM1 (BIND/IntAct/BioGRID/HPRD) [PMID 15086532]; CHRM2 (BIND/IntAct/HPRD) [PMID 15086532]; COPE (BioGRID) [PMID 24778252]; CTSG (IntAct/BioGRID) [PMID 26186194, 28514442, 33961781]; CUL3 (IntAct/BioGRID) [PMID 21145461]; DIMT1 (BioGRID) [PMID 24778252]; DISC1 (IntAct/BioGRID) [PMID 17043677, 31413325]; DSCR9 (IntAct) [PMID 35914814]; EFCAB3 (IntAct/BioGRID) [PMID 32296183]; EGLN3 (BioGRID) [PMID 26972000]; EIF3E (BioGRID) [PMID 24778252]; FAM124B (IntAct/BioGRID) [PMID 32296183]; FCHSD2 (IntAct/BioGRID) [PMID 32296183]; FOXD4L1 (IntAct/BioGRID) [PMID 32296183]; FRAT1 (BioGRID) [PMID 21988832]; FYTTD1 (BioGRID) [PMID 24778252]; FZR1 (BioGRID) [PMID 33306668]; GABPA (BioGRID) [PMID 33961781].
GPRASP2 interacts with GADD45GIP1 (IntAct/BioGRID) [PMID 32296183]; GPRASP1 (BioGRID) [PMID 24778252]; GYG2 (BioGRID) [PMID 33961781]; GYS1 (BioGRID) [PMID 33961781]; HAP1 (BioGRID) [PMID 15383276]; HDAC1 (BioGRID) [PMID 34709266]; HLA-A (IntAct) [PMID 32814053]; HRH2 (BIND/HPRD) [PMID 15086532]; HTR7 (BIND/IntAct/BioGRID/HPRD) [PMID 15086532]; HTT (BIND/IntAct/BioGRID/HPRD) [PMID 15383276, 32814053]; IQCN (IntAct/BioGRID) [PMID 28514442, 33961781]; IRS4 (IntAct/BioGRID) [PMID 25036637]; KDM1A (BioGRID) [PMID 34709266]; KEAP1 (BioGRID) [PMID 24778252]; KLHL2 (IntAct/BioGRID) [PMID 28514442, 33961781]; KSR2 (BioGRID) [PMID 33961781]; LMBR1L (BioGRID) [PMID 31073040]; LMNB2 (BioGRID) [PMID 24778252]; LMO3 (IntAct) [PMID 32814053]; LRIF1 (BIND/IntAct/BioGRID) [PMID 15383276]; MAP1LC3B (BioGRID) [PMID 31006538]; MAP7 (BioGRID) [PMID 24778252]; MBD3L2 (IntAct/BioGRID) [PMID 32296183]; MCM5 (BioGRID) [PMID 33961781]; MICU2 (BioGRID) [PMID 26871637].
GPRASP2 interacts with MLF2 (BioGRID) [PMID 24778252]; MYO9B (BioGRID) [PMID 24778252]; MYOT (BioGRID) [PMID 21988832]; NDUFS7 (BioGRID) [PMID 24778252]; NEPRO (BioGRID) [PMID 24778252]; NPBWR1 (IntAct) [PMID 15086532]; OBSL1 (BioGRID) [PMID 31343991]; PHF21A (BioGRID) [PMID 34709266]; PIH1D2 (IntAct/BioGRID) [PMID 32296183]; PLAC9 (IntAct/BioGRID) [PMID 32296183]; PLEKHA4 (BioGRID) [PMID 31091453]; PLK1 (BioGRID) [PMID 25659891]; PNPLA6 (BioGRID) [PMID 24778252]; PPP1R3B (BioGRID) [PMID 33961781]; PRG2 (IntAct/BioGRID) [PMID 26186194, 28514442, 33961781]; PRPF3 (IntAct/BioGRID) [PMID 25910212]; PTN (BIND/IntAct/BioGRID) [PMID 15383276]; PYGB (BioGRID) [PMID 33961781]; PYGL (BioGRID) [PMID 33961781]; PYGM (BioGRID) [PMID 33961781]; RABGEF1 (IntAct/BioGRID) [PMID 32296183]; RAF1 (BioGRID) [PMID 24778252]; RBM14 (BioGRID) [PMID 35271311]; RC3H2 (BioGRID) [PMID 30209976]; RCOR1 (BioGRID) [PMID 34709266].
GPRASP2 interacts with RECQL4 (BioGRID) [PMID 29229926]; REX1BD (IntAct/BioGRID) [PMID 32296183]; RHPN1 (IntAct/BioGRID) [PMID 32296183]; RIPK4 (IntAct/BioGRID) [PMID 26972000]; RNF8 (IntAct/BioGRID) [PMID 32296183]; RPL28 (IntAct/BioGRID) [PMID 28514442]; RPS2 (BioGRID) [PMID 26186194]; RPS6KA5 (IntAct/BioGRID) [PMID 21988832]; RTL10 (IntAct/BioGRID) [PMID 27107012, 33961781]; SAPCD2 (IntAct/BioGRID) [PMID 32296183]; SETDB1 (IntAct) [PMID 32814053]; SEZ6L (IntAct/BioGRID) [PMID 32296183]; SH2D4A (IntAct/BioGRID) [PMID 32296183]; SLX4IP (BioGRID) [PMID 31495888]; SPRTN (BioGRID) [PMID 33567341]; SREK1 (IntAct/BioGRID) [PMID 32296183]; STBD1 (BioGRID) [PMID 33961781]; STMN2 (IntAct/BioGRID) [PMID 21900206]; TBRG4 (IntAct/BioGRID) [PMID 32296183]; TCF25 (IntAct/BioGRID) [PMID 24778252, 25416956, 28514442, 31515488, 32296183, 33961781 and 1 more]; TDRKH (BioGRID) [PMID 33961781]; TMEM43 (BioGRID) [PMID 24778252]; TRIM31 (BioGRID) [PMID 34650049]; TRIM32 (BioGRID) [PMID 24778252]; TSHZ3 (BioGRID) [PMID 33961781].
GPRASP2 interacts with TSPOAP1 (BioGRID) [PMID 24722188]; TTC23 (IntAct/BioGRID) [PMID 32296183]; TULP3 (BioGRID) [PMID 33187986]; TXN (BioGRID) [PMID 21988832]; TXN2 (IntAct/BioGRID) [PMID 21988832, 32296183]; UCN3 (BIND) [PMID 15086532]; USP20 (BioGRID) [PMID 32296183]; WDR18 (BioGRID) [PMID 24778252]; YWHAB (BioGRID) [PMID 35271311]; YWHAG (IntAct/BioGRID) [PMID 32814053, 35271311]; ZC2HC1C (IntAct/BioGRID) [PMID 32296183]; ZFYVE26 (IntAct/BioGRID) [PMID 32296183]; ZNF688 (BioGRID) [PMID 26871637]; ZNF785 (BioGRID) [PMID 26871637].